Organism: Rattus norvegicus
Source: Gene Ontology annotations
Aspect: biological process
Evidence codes: IDA direct assay

Genes annotated directly (1):
- Nmu (neuromedin U): involved in, IDA PMID:12584108

GO term: negative regulation of gastric emptying
Any process that decreases the frequency, rate or extent of any gastric emptying process, the process in which the liquid and liquid-suspended solid contents of the stomach exit through the pylorus into the duodenum.
Identifier: GO:0120061
Parent terms: is a negative regulation of digestive system process; is a regulation of gastric emptying
Regulates: negatively regulates gastric emptying
